# COPS4

Organism: Homo sapiens
Source: Enrichr library huMAP
Set type: proteins that physically interact with the named protein or belong to its complex
Resource: http://proteincomplexes.org/

Genes (9):
COPS2, COPS6, COPS7A, COPS8, CUL4A, DCAF11, DDA1, DDB2, RBX1
